Organism: Homo sapiens
Source: Probes & Drugs

Targets (4):
- DRD3 (dopamine receptor D3): cellular pActivity 6.71
- DRD2 (dopamine receptor D2): cellular pActivity 6.46
- DRD5 (dopamine receptor D5): biochemical pActivity 6.48
- HTR7 (5-hydroxytryptamine receptor 7): cellular pActivity 7.5

Compound: PD178933
